Organism: Homo sapiens
Source: MSigDB 2026.2.Hs, GO biological process

Members (5):
- AMH (anti-Mullerian hormone)
- AMHR2 (anti-Mullerian hormone receptor type 2)
- HYAL3 (hyaluronidase 3)
- RAC1 (Rac family small GTPase 1)
- ZP3 (zona pellucida glycoprotein 3)

Gene set: GOBP_REGULATION_OF_OVARIAN_FOLLICLE_DEVELOPMENT
regulation of ovarian follicle development
Exact source: GO:2000354
